Organism: Homo sapiens
Source: ChEA3 tissue library, all tissues
Content: genes co-expressed with the factor in samples of this tissue

Co-expressed genes (300):
WSB1, HAPSTR1, PHIP, NREP, ZNF460, CBX5, PTBP2, RESF1, SF3B1, MRPS21P8, TMED11P, FZD3, GNAI3, CXADR, HNRNPA1P76, CHD7, ZBTB37, ELOVL6, CELF2, ENAH, CREB5, RP11-345P4.6, ARID2, IGDCC4, MARCHF6,
RCBTB2, ZNF280D, TIA1, FBXO11, CSRNP3, FNBP1L, ZNF644, GSTA4, DPYSL2, SCAMP1, ZNF738, RIF1, RASAL2, ZNF714, OBI1, RO60, ZNF292, OGA, AGTPBP1, ZNF84, ZNF117, SRP9, HNRNPDL, BTF3L4, KLF12,
STOX2, ATAD2B, STK4, USP33, MPPED2, SMCHD1, TAOK1, NIN, MAP2, HDAC2, GNG2, BAZ2B, ARRDC3, ZNF43, UBXN7, SLC16A14, ZNF620, DCUN1D1, ANKRD44, MRPS21P7, ZNF92, LYST, RP1-283E3.4, PGAP1, KMT2E,
RP11-674I16.1, CEP170, ADD2, THUMPD1, SNRK, SEPTIN7, RANBP17, SOX11, ZNF154, JMJD1C, MLLT11, WNK3, TP53BP1, TMEM154, DNAJC18, KLHL9, ZNF518A, ZNF780A, MCTP2, PDS5B, ATM, PTPRZ1, ZNF260, SYNE2, CEP135,
KANSL1L, PTPRC, MAPK1IP1L, RAB8B, USP3, GRIA4, ZNF286A, N4BP2L2, RSPRY1, ZIC2, ZNF207, SNCAIP, RFX3, SSH2, PGM2L1, BNIP3L, ZNF253, G2E3, CREBRF, FLRT2, PTPRD, CDH2, APC, RSF1, OSBPL8,
WDR89, FGF13, UBN2, ANKRD36, ZNF883, RP11-730B22.1, DNAJB14, TUBB2B, PABPC1P11, TOX3, SLC12A6, PON2, ZNF451, TUBE1, BRAF, MDM4, SMARCA5, PARP8, LRRK2, DICER1, ATF7IP, CNTRL, KLF7, ATRX, ZNF532,
SPAST, MYEF2, GCA, BMS1P2, TIAM2, UBA6, CTDSPL2, EIF4E, SHPRH, C3orf70, PELI1, DMTF1, JAKMIP2, ZC3H11A, ODF2L, BLTP1, CALM2, ST8SIA1, TUBA1A, CEP97, SOS2, AASS, ABI2, NHLRC2, NEK1,
RUNX1T1, HCG27, MYSM1, CCNT2, NRXN1, MARCKS, KLHL28, LIAS, RFTN2, ST6GALNAC3, UBR2, ZNF286B, RP11-23J9.7, RUFY3, RICTOR, SKIDA1, STMN1, PAPOLG, RCN2, LCOR, LINC00674, CADM1, ZNF431, ZDHHC17, SCLT1,
LNPK, RIPOR2, AGO1, MSL2, BAZ1A, PFN2, RP11-646I6.3, TATDN1P1, TMEM169, LRIG2, GTF2H2C, MAP3K1, KIFAP3, ZMYM2, RGPD2, RBBP4, CNN3, MEGF9, SETBP1, NKTR, PLCH1, AP000769.1, FGD4, EPC1, DHX36,
KATNBL1, GPBP1, ZNF93, ZNF594, HSF2, BEND3, ZNF326, RASSF2, KIDINS220, ZNF337, FAM117B, INTS6, ZNF462, ZNF254, RP11-343C2.9, TET1, THOC1, ZNF675, BOD1L1, ZNF24, PPP1R12A, TBL1XR1, DDX5, MKLN1, CCDC90B,
CPLANE1, ZNF195, H3-3A, LBR, NAA16, FUBP1, CNEP1R1, ASXL3, USP15, ZNF124, NFATC3, RGPD1, ANGEL2, LRRC3B, OR2C3, DDX6, ZC3H11B, SPATA31G1, SRGAP2B, ATG12, PSIP1, C9orf72, SNAPC3, C18orf32, DTWD1,
IPO5P1, LAMC3, WDFY3, PAXBP1, ZNF621, ZNF772, ZNF519, TET2, FAM171B, SP4, RNF146, HDIP1, ZNF486, DIO2, SSBP2, KCNT2, LCORL, FBXL5, ZNF417, RP11-1023L17.1, ADAM3B, UBE2E3, NKAIN2, PPP1R2, GPATCH2L

Transcription factor: CREB1 (cAMP responsive element binding protein 1)
